Disease: focal segmental glomerulosclerosis 3
Species: Xenopus tropicalis
Database: Alliance of Genome Resources disease annotations
Description: A focal segmental glomerulosclerosis that has material basis in loss of function mutation in the CD2AP gene on chromosome 6p12.3.
Identifier: DOID:0112245
Synonyms: CD2AP-related condition; FSGS3
Parent terms: is a autosomal genetic disease; is a focal segmental glomerulosclerosis
Evidence codes: IEA electronic annotation

Associated genes (1):
- cd2ap (CD2-associated protein): implicated via orthology, IEA based on CD2AP (Hsa), Cd2ap (Mmu)
